# protruding

Organism: Homo sapiens
Source: Harmonizome dataset GeneRIF Biological Term Annotations
Set type: biological term
Association: gene-biological term associations from literature-supported statements describing functions of genes
Measurement: association by literature curation

Genes (7):
CA9, CSF1, CXCL12, GIMAP7, H3C14, POLQ, PRKDC
